Organism: Homo sapiens
Source: Orphanet rare diseases and associated genes

Associated genes (1):
- SLC2A1 (solute carrier family 2 member 1): disease-causing germline mutation(s) (loss of function), PMID:20301603 PMID:23890838

Disease: Classic glucose transporter type 1 deficiency syndrome
A rare inborn error of metabolism characterized by encephalopathy due to impaired glucose transport into neural cells. The most frequent clinical manifestations are epilepsy, intellectual disability and movement disorder.
Identifier: ORPHA:71277
Parent terms: is a Glucose transport disorder; is a Neurometabolic disease; is a Neonatal/infantile-onset epilepsy syndrome; is a Other metabolic disease with epilepsy
